Organism: Mus musculus
Source: CellMarker 2.0
Tissue: Stomach
Condition: normal

Marker genes (1):
- Adgre1 (adhesion G protein-coupled receptor E1): reported as F4/80; experiment (PMID 32891625)

Cell type: Macrophage, Stomach
Cell Ontology: CL:0000235
Papers: Group 2 Innate Lymphoid Cells Coordinate Damage Response in the Stomach. Gastroenterology 2020 (PMID 32891625)
